familial glucocorticoid deficiency
Homo sapiens, GenCC gene-disease validity submissions

Identifier: MONDO:0008733

Genes (4):
- MRAP (melanocortin 2 receptor accessory protein): supportive (autosomal recessive, Orphanet) PMID:15654338 PMID:17893271
- NNT (nicotinamide nucleotide transhydrogenase): supportive (autosomal recessive, Orphanet) PMID:22634753
- MC2R (melanocortin 2 receptor): supportive (autosomal recessive, Orphanet) PMID:8069303 PMID:17128564
- TXNRD2 (thioredoxin reductase 2): supportive (autosomal recessive, Orphanet) PMID:24601690
